GO Molecular Function Annotations 2025
Organism: Homo sapiens
Source: Harmonizome
curated annotations of genes with molecular functions

pre-mRNA 5'-splice site binding: PRPF39, SNRPC
hypoxanthine dehydrogenase activity: XDH
G protein-coupled UTP receptor activity: P2RY2, P2RY4, P2RY6
porin activity: BAK1
  Catalysis of the transfer of substances, sized less than 1000 Da, from one side of the membrane to the other. The transmembrane portions of porins consist exclusively of beta-strands which form a beta-barrel. They are found in the outer membranes of Gram-negative bacteria, mitochondria, plastids and possibly acid-fast Gram-positive bacteria. (Gene Ontology, GO_0015288)
saccharopine dehydrogenase activity: AASS
  Catalysis of the cleavage of N6-(L-1,3-dicarboxypropyl)-L-lysine to release an amino acid (lysine or glutamate), with the concomitant reduction of an electron acceptor. (Gene Ontology, GO_0004753)
peroxisome matrix targeting signal-2 binding: PEX7
  Interacting selectively and non-covalently with a type 2 peroxisome targeting signal, a nonapeptide with a broad consensus sequence of (R/K)-(L/V/I)-(XXXXX)-(H/Q)-(L/A/F). (Gene Ontology, GO_0005053)
C5-methylcytidine-containing RNA reader activity: ALYREF, C1QBP, YBX1, YTHDF2
pre-mRNA 3'-splice site binding: SLU7, U2AF1, U2AF1L4, U2AF2, ZRSR2
  Interacting selectively and non-covalently with the pre-mRNA 3' splice site sequence. (Gene Ontology, GO_0030628)
DNA/DNA annealing activity: BLM, RECQL, RECQL4
high-affinity lysine transmembrane transporter activity: SLC25A29
  Catalysis of the transfer of lysine from one side of a membrane to the other. In high-affinity transport the transporter is able to bind the solute even if it is only present at very low concentrations. (Gene Ontology, GO_0005292)
pentose transmembrane transporter activity: SLC5A1, SLC5A3
histone H3K4 trimethyltransferase activity: KMT2A
GBD domain binding: CDC42, RHOQ
  Interacting selectively and non-covalently with the GTPase protein binding domain (GDB) domain of a protein. The GBD is a short motif, including a minimum region of 16 amino acids, identified in proteins that bind to small GTPases such as Cdc42 and Rac. (Gene Ontology, GO_0032427)
Atg12 transferase activity: ATG10, ATG3
  Catalysis of the transfer of ATG12 from one protein to another via the reaction X-ATG12 + Y --> Y-ATG12 + X, where both X-ATG12 and Y-ATG12 are covalent linkages. (Gene Ontology, GO_0019777)
threonine synthase activity: THNSL2
  Catalysis of the reaction: O-phospho-L-homoserine + H2O = L-threonine + phosphate. (Gene Ontology, GO_0004795)
alpha-2C adrenergic receptor binding: ADRA2A, APLP1
  Interacting selectively and non-covalently with an alpha-2C adrenergic receptor. (Gene Ontology, GO_0031696)
glyoxalase III activity: GATD1
  Catalysis of the reaction: methylglyoxal + H2O = D-lactate. (Gene Ontology, GO_0019172)
histone H4R3 methyltransferase activity: PRMT1, PRMT3, PRMT5, PRMT6, PRMT7
arsenite transmembrane transporter activity: GET3
  Catalysis of the transfer of arsenite from one side of a membrane to the other. (Gene Ontology, GO_0015105)
FMN transmembrane transporter activity: SLC25A17
  Enables the directed movement of flavine mononucleotide (FMN) into, out of or within a cell, or between cells. (Gene Ontology, GO_0044610)
histone glutaryltransferase activity: KAT2A
UDP-glucuronate decarboxylase activity: UXS1
  Catalysis of the reaction: H(+) + UDP-alpha-D-glucuronate = CO(2) + UDP-alpha-D-xylose. (Gene Ontology, GO_0048040)
phosphoethanolamine phosphatase activity: ALPL, PHOSPHO1
  Catalysis of the reaction: O-phosphoethanolamine + H2O = ethanolamine + phosphate. (Gene Ontology, GO_0052732)
phospholipase C activator activity: HRAS, PDGFRA, PDGFRB
NADPH phosphatase activity: NOCT
all-trans-decaprenyl-diphosphate synthase activity: PDSS1, PDSS2
left-handed Z-DNA binding: ZBP1
  Interacting selectively and non-covalently with DNA in the Z form, i.e. a left-handed helix in which the phosphate backbone zigzags. (Gene Ontology, GO_0003692)
deNEDDylase activity: COPS4, COPS5, OTUB1, SENP8, UCHL3, USP25
phosphoglycolate phosphatase activity: APTX, PGP
  Catalysis of the reaction: 2-phosphoglycolate + H(2)O = glycolate + phosphate. (Gene Ontology, GO_0008967)
histone H3K79 methyltransferase activity: DOT1L
